BIOCARTA_MONOCYTE_PATHWAY
Homo sapiens, MSigDB 2026.2.Hs, BioCarta pathways

Monocyte and its Surface Molecules. Monocytes are a class of phagocytes involved in non-specific immune defense that develop into macrophages. In plasma, monocytes ingest and destroy bacteria, and can form macrophages when they enter the extracellular space in tissues. In addition to the immune protection that monocytes provide, they may contribute to disease states such as arthritis and heart disease through an aberrant immune response. As with other immune cells, the immune function and differentiation of monocytes rely on communication with other cells through cell surface proteins. Cell surface proteins are involved in both interaction and adhesion with other cells and in transducing signals into the cellular interior. The LFA-1 integrin (Leukocyte function-associated molecule 1) is composed of two subunits, CD11a and CD18 and is involved in monocytes adhesion with ICAM-1 endothelial cells. Mac-1 is composed of the subunits CD11b and CD18 and is induced during inflammation as well. PECAM-1 mediates the migration of monocytes and other immune cells into inflamed tissues through interaction with vascular endothelial cells. CD44 interaction of leukocytes with hyaluronan in the extracellular matrix is induced by inflammation. VLA-4 is another integrin expressed on lymphocytes that plays a role in adhesion through interaction with its adhesion partner on endothelial cells, VCAM-1.

Members (11):
- CD44 (CD44 molecule (IN blood group))
- ICAM1 (intercellular adhesion molecule 1)
- ITGA4 (integrin subunit alpha 4)
- ITGAL (integrin subunit alpha L)
- ITGAM (integrin subunit alpha M)
- ITGB1 (integrin subunit beta 1)
- ITGB2 (integrin subunit beta 2)
- PECAM1 (platelet and endothelial cell adhesion molecule 1)
- SELE (selectin E)
- SELL (selectin L)
- SELP (selectin P)
